Gene set: Anomia
Species: Homo sapiens
Database: Harmonizome dataset DisGeNET Gene-Disease Associations
Link: https://www.disgenet.org/browser/0/1/0/C0003113
Set type: disease
Association: gene-disease associations curated from genetic association studies
Measurement: genetic association by data aggregation from genome-wide association and other genetic association studies

Genes (8):
- MAPT (microtubule associated protein tau)
- TREM2 (triggering receptor expressed on myeloid cells 2)
- C9orf72 (C9orf72-SMCR8 complex subunit)
- GRN (granulin precursor)
- TMEM106B (transmembrane protein 106B)
- PSEN1 (presenilin 1)
- CHMP2B (charged multivesicular body protein 2B)
- APOE (apolipoprotein E)
